GO term: L-glutamate N-acetyltransferase activity, acting on acetyl-L-ornithine as donor
Species: Nakaseomyces glabratus CBS 138
Database: Gene Ontology annotations
Description: Catalysis of the reaction: N2-acetyl-L-ornithine + L-glutamate = N-acetyl-L-glutamate + L-ornithine.
Identifier: GO:0004358
Synonyms: 2-N-acetyl-L-ornithine:L-glutamate N-acetyltransferase activity; acetyl-L-glutamate:acetyl-L-ornithine transacetylase activity; acetylglutamate-acetylornithine transacetylase activity; acetylglutamic-acetylornithine transacetylase activity; acetylornithine glutamate acetyltransferase activity; alpha-N-acetyl-L-ornithine:L-glutamate N-acetyltransferase activity
Parent terms: is a L-amino-acid N-acetyltransferase activity
Aspect: molecular function
Evidence codes: IEA electronic annotation

Genes annotated directly (1):
- CAGL0F06501g: enables, IEA
